neural tube lateral wall
Mus musculus, Alliance of Genome Resources curated wild-type expression

Identifier: EMAPA:16166
Parent terms: part of neural tube
Child terms with annotated genes: neural tube mantle layer (111); neural tube marginal layer (29); neural tube ventricular layer (112)
Aspect: anatomical structure

Genes expressed here (256):
- Ccnb2: (TS16, RNA in situ) PMID:7624053; (TS19, RNA in situ) PMID:7624053
- Tbx20: (TS17, RNA in situ) PMID:11118890
- Ezh2 (enhancer of zeste 2 polycomb repressive complex 2 subunit): (TS19, immunohistochemistry) PMID:21630475
- Sim1: (TS16, RNA in situ) PMID:8812055; (TS15, RNA in situ) PMID:8927054; 2 more
- Id2 (inhibitor of DNA binding 2): (TS19, RNA in situ) PMID:8989524
- Erbb2: (TS18, immunohistochemistry) PMID:17960183
- Foxa2: (TS12, immunohistochemistry) PMID:20516201; (TS15, immunohistochemistry) PMID:20516201; 2 more
- Prdm13: (TS17, RNA in situ) PMID:23639443; (TS15, RNA in situ) PMID:23639443; 1 more
- Ate1: (TS17, knock-in reporter) PMID:12098698
- Nkx6-1: (TS17, immunohistochemistry) PMID:32129762; (TS17, immunohistochemistry) PMID:19776033; 4 more
- Lhx1: (TS17, RNA in situ) PMID:12971989; (TS19, immunohistochemistry) PMID:11502254; 5 more
- Irx2: (TS15, RNA in situ) PMID:9486539; (TS19, RNA in situ) PMID:11520674
- Cux2: (TS17, RNA in situ) PMID:12971989
- Trim24: (TS17, RNA in situ) PMID:10525195
- Whrn: (TS17, RNA in situ) PMID:16434480
- Alk: (TS17, immunohistochemistry) PMID:16458083
- Tmsb10: (TS15, RNA in situ) PMID:8925915
- Epha3: (TS17, RNA in situ) PMID:8812059
- Ferd3l: (TS19, RNA in situ) PMID:20849957
- Lingo1: (TS17, RNA in situ) PMID:18297755
- Irx3: (TS13, RNA in situ) PMID:9486539; (TS17, RNA in situ) PMID:10704856; 5 more
- Ptch1: (TS15, RNA in situ) PMID:20516201; (TS17, RNA in situ) PMID:19258013; 4 more
- Hoxb8: (TS19, RNA in situ) PMID:1685115
- Wnt1: (TS17, RNA in situ) PMID:15469980
- Pax8: (TS19, RNA in situ) PMID:1283313
- Islr2: (TS17, RNA in situ) PMID:16378755; (TS17, RNA in situ) PMID:18848646
- Ank3: (TS15, immunohistochemistry) PMID:23728480; (TS19, immunohistochemistry) PMID:23728480; 1 more
- Tfdp1: (TS17, RNA in situ) PMID:9000141
- Robo3: (TS17, immunohistochemistry) PMID:26586761; (TS17, immunohistochemistry) PMID:28780049; 4 more
- Ecel1: (TS16, immunohistochemistry) PMID:26951213; (TS17, immunohistochemistry) PMID:26951213
- Atoh1: (TS19, immunohistochemistry) PMID:11502254; (TS19, immunohistochemistry) PMID:9449674; 10 more
- Bmp6: (TS17, RNA in situ) PMID:1893873; (TS17, immunohistochemistry) PMID:15469980; 2 more
- Smo: (TS17, immunohistochemistry) PMID:32129762
- Sox2: (TS19, RNA in situ) PMID:10925158; (TS17, immunohistochemistry) PMID:28780049; 3 more
- Crim1 (cysteine rich transmembrane BMP regulator 1): (TS17, RNA in situ) PMID:10642437; (TS19, RNA in situ) PMID:10642437; 1 more
- Rgma: (TS17, RNA in situ) PMID:14678836
- Zfp24: (TS17, RNA in situ) PMID:19544452; (TS15, RNA in situ) PMID:19544452
- Cntn2: (TS17, immunohistochemistry) PMID:9449674; (TS17, immunohistochemistry) PMID:28780049; 3 more
- Frzb: (TS19, RNA in situ) PMID:9178261
- Dcc: (TS17, immunohistochemistry) PMID:9449674
- Nefm: (TS17, RNA in situ) PMID:7720210
- Pou4f1 (POU domain, class 4, transcription factor 1): (TS19, immunohistochemistry) PMID:11502254; (TS17, immunohistochemistry) PMID:11502254
- Amer3: (TS17, RNA in situ) PMID:20503382
- Nck2: (TS17, knock-in reporter) PMID:12808099
- Sp5: (TS16, RNA in situ) PMID:11231070
- Ncam1: (TS17, immunohistochemistry) PMID:1769342
- Cdh6: (TS17, RNA in situ) PMID:11731238
- Olig1: (TS17, RNA in situ) PMID:10719888; (TS15, RNA in situ) PMID:11955448; 1 more
- Ank2: (TS17, immunohistochemistry) PMID:23728480
- Msx2: (TS16, immunohistochemistry) PMID:15469980
- Slit2 (slit guidance ligand 2): (TS17, RNA in situ) PMID:10349621; (TS17, RNA in situ) PMID:10433822; 1 more
- Neurog1: (TS17, RNA in situ) PMID:33892704; (TS17, RNA in situ) PMID:11502254; 4 more
- Nck1: (TS17, knock-in reporter) PMID:12808099
- Hoxb9: (TS17, RNA in situ) PMID:2567250; (TS19, RNA in situ) PMID:1685115
- Nr2f2: (TS18, RNA in situ) PMID:8804707
- Pip5k1c: (TS17, knock-in reporter) PMID:17609388
- App (amyloid beta precursor protein): (TS15, immunohistochemistry) PMID:8207383; (TS17, immunohistochemistry) PMID:8207383
- Set: (TS18, immunohistochemistry) PMID:10847589
- Aldh1a2: (TS17, RNA in situ) PMID:20081195; (TS13, RNA in situ) PMID:20081195; 2 more
- Cdk1: (TS16, RNA in situ) PMID:7624053; (TS19, RNA in situ) PMID:7624053
- Pax6: (TS15, immunohistochemistry) PMID:12372258; (TS15, immunohistochemistry) PMID:42642386; 12 more
- Dock6: (TS19, immunohistochemistry) PMID:23462102
- Id4: (TS19, RNA in situ) PMID:8989524
- Sptbn2: (TS17, immunohistochemistry) PMID:23728480
- Nkx2-9: (TS17, RNA in situ) PMID:19258013
- Nnat (neuronatin): (TS15, RNA in situ) PMID:7556909; (TS16, RNA in situ) PMID:7556909; 1 more
- Tead2: (TS17, RNA in situ) PMID:8702974
- Sox11: (TS17, RNA in situ) PMID:10925158; (TS19, RNA in situ) PMID:10925158; 1 more
- Isl2: (TS19, RNA in situ) PMID:11955448; (TS15, RNA in situ) PMID:11955448; 14 more
- Mnx1: (TS19, RNA in situ) PMID:11955448; (TS15, RNA in situ) PMID:11955448; 8 more
- Mllt11: (TS17, RNA in situ) PMID:24839873; (TS17, immunohistochemistry) PMID:24839873
- Cadm1: (TS19, RNA in situ) PMID:11711859
- Ptf1a: (TS17, immunohistochemistry) PMID:23639443; (TS17, RNA in situ) PMID:11318877
- Fabp7: (TS17, immunohistochemistry) PMID:7956838
- Mxd3: (TS17, RNA in situ) PMID:8521822
- Smad3: (TS16, RNA in situ) PMID:11231077
- Barx2: (TS17, RNA in situ) PMID:9122247
- Amer2: (TS17, RNA in situ) PMID:20503382
- Tle3: (TS15, RNA in situ) PMID:8892234
- Irx6 (Iroquois homeobox 6): (TS19, RNA in situ) PMID:11520674; (TS19, RNA in situ) PMID:11335133
- En1: (TS17, RNA in situ) PMID:14643684; (TS18, RNA in situ) PMID:9409667; 6 more
- Dll1: (TS19, immunohistochemistry) PMID:33892704; (TS17, immunohistochemistry) PMID:33892704; 2 more
- Tlx3: (TS17, immunohistochemistry) PMID:20503365; (TS18, immunohistochemistry) PMID:20503365
- Sall3: (TS16, RNA in situ) PMID:8798152; (TS14, RNA in situ) PMID:8798152
- Notch3: (TS17, RNA in situ) PMID:12242712; (TS17, RNA in situ) PMID:8645602
- Crabp1: (TS17, immunohistochemistry) PMID:8090764; (TS17, immunohistochemistry) PMID:7780180; 5 more
- Lmx1b: (TS19, RNA in situ) PMID:15469980; (TS17, immunohistochemistry) PMID:12062039; 5 more
- Sox9: (TS17, immunohistochemistry) PMID:22500632; (TS17, immunohistochemistry) PMID:12842915; 2 more
- Wnt7b: (TS15, RNA in situ) PMID:8275860
- Ntn1: (TS19, RNA in situ) PMID:28780049; (TS15, RNA in situ) PMID:10366627; 5 more
- Hes5 (hes family bHLH transcription factor 5): (TS15, RNA in situ) PMID:19777589; (TS17, RNA in situ) PMID:19544452
- Ret: (TS15, RNA in situ) PMID:8306871
- Foxp1: (TS19, immunohistochemistry) PMID:22542185; (TS17, immunohistochemistry) PMID:22542185; 2 more
- Irx5: (TS15, RNA in situ) PMID:10704856; (TS17, RNA in situ) PMID:10704856; 1 more
- Epha5: (TS15, RNA in situ) PMID:9221918; (TS17, RNA in situ) PMID:9221918
- Baalc: (TS14, immunohistochemistry) PMID:15749074
- Igdcc3 (immunoglobulin superfamily, DCC subclass, member 3): (TS17, RNA in situ) PMID:9507132
- Adcyap1r1: (TS17, RNA in situ) PMID:9689127
- Nell2: (TS17, RNA in situ) PMID:26586761; (TS19, RNA in situ) PMID:26586761; 1 more
- Vsx2: (TS17, immunohistochemistry) PMID:11955448
- Map2: (TS17, immunohistochemistry) PMID:8207383; (TS19, immunohistochemistry) PMID:7878471
- Myc: (TS17, RNA in situ) PMID:8521822
- Gli2 (GLI-Kruppel family member GLI2): (TS17, RNA in situ) PMID:20516201; (TS15, RNA in situ) PMID:20516201
- Pax5: (TS19, RNA in situ) PMID:1283313
- Prmt1: (TS13, knock-in reporter) PMID:10848611
- Glis2: (TS17, RNA in situ) PMID:11262234
- Dmbx1: (TS19, RNA in situ) PMID:12175515
- Sulf2 (sulfatase 2): (TS19, knock-in reporter) PMID:17593974; (TS17, knock-in reporter) PMID:17593974
- Robo1: (TS18, RNA in situ) PMID:9608531; (TS17, RNA in situ) PMID:17826360; 2 more
- Ccnb1: (TS16, RNA in situ) PMID:7624053; (TS19, RNA in situ) PMID:7624053
- Atp1a3: (TS17, RNA in situ) PMID:8203495
- Gtf2ird1: (TS15, immunohistochemistry) PMID:12971990; (TS17, knock-in reporter) PMID:17239664; 1 more
- Sorcs2: (TS17, RNA in situ) PMID:11165493
- Smad1: (TS16, immunohistochemistry) PMID:15469980; (TS17, immunohistochemistry) PMID:22609550; 1 more
- Tardbp: (TS15, knock-in reporter) PMID:20040602; (TS17, knock-in reporter) PMID:20040602
- Jag1: (TS17, RNA in situ) PMID:9272948
- Dbx2: (TS17, immunohistochemistry) PMID:12062039
- Zeb1: (TS19, knock-in reporter) PMID:16598713
- Ippk: (TS14, knock-in reporter) PMID:15939868
- Agrn: (TS17, RNA in situ) PMID:18798549
- Dbx1: (TS17, immunohistochemistry) PMID:19776033; (TS17, immunohistochemistry) PMID:21664576; 1 more
- Ina: (TS17, RNA in situ) PMID:7720210
- Tal1: (TS19, knock-in reporter) PMID:10572089
- Lrfn2: (TS17, RNA in situ) PMID:18848646
- Tes: (TS17, RNA in situ) PMID:14516664
- Evx1: (TS16, RNA in situ) PMID:9409667
- Barhl1: (TS14, RNA in situ) PMID:9817915
- Nes: (TS17, RNA in situ) PMID:7720210; (TS17, immunohistochemistry) PMID:22542185
- Sptbn4 (spectrin beta, non-erythrocytic 4): (TS19, immunohistochemistry) PMID:23728480
- Neurog2: (TS19, RNA in situ) PMID:11502254; (TS19, RNA in situ) PMID:11955448; 6 more
- Met: (TS19, RNA in situ) PMID:8408200
- Irx1: (TS19, RNA in situ) PMID:11520674
- Pcp4 (Purkinje cell protein 4): (TS17, RNA in situ) PMID:12609609
- Smad5: (TS17, immunohistochemistry) PMID:22609550; (TS19, immunohistochemistry) PMID:22609550
- Wnt5a: (TS15, RNA in situ) PMID:8275860
- Drgx: (TS17, immunohistochemistry) PMID:20503365; (TS18, immunohistochemistry) PMID:20503365
- Ptch2: (TS19, RNA in situ) PMID:9858693
- Nefl: (TS17, RNA in situ) PMID:9490412; (TS17, RNA in situ) PMID:7720210; 1 more
- Gli1: (TS17, RNA in situ) PMID:20516201; (TS15, RNA in situ) PMID:33570491; 1 more
- Vim: (TS17, RNA in situ) PMID:7720210
- Gbx2: (TS19, RNA in situ) PMID:8601031
- Snx18: (TS19, RNA in situ) PMID:21339182; (TS17, immunohistochemistry) PMID:21339182; 1 more
- Larp1: (TS17, RNA in situ) PMID:10878606
- Dll4: (TS15, knock-in reporter) PMID:15923152; (TS17, knock-in reporter) PMID:15923152
- Nrarp: (TS17, RNA in situ) PMID:11783997
- Lrp2: (TS15, immunohistochemistry) PMID:8710893
- Tub: (TS15, RNA in situ) PMID:9700199
- Foxd3: (TS18, RNA in situ) PMID:15469980
- Nrp1: (TS17, RNA in situ) PMID:9331348; (TS17, RNA in situ) PMID:8748368
- Notch1: (TS17, RNA in situ) PMID:12242712; (TS19, immunohistochemistry) PMID:17685488; 2 more
- Rdh5: (TS16, RNA in situ) PMID:9539749
- Gpr85: (TS17, RNA in situ) PMID:15018813
- Lhx3: (TS15, RNA in situ) PMID:7626792; (TS17, immunohistochemistry) PMID:21761479; 1 more
- Ccnd2: (TS19, RNA in situ) PMID:7624053; (TS16, RNA in situ) PMID:7624053
- Arx (aristaless related homeobox): (TS15, immunohistochemistry) PMID:20516201; (TS17, immunohistochemistry) PMID:20516201
- Ebf3: (TS16, RNA in situ) PMID:9389446
- Mxd1 (MAX dimerization protein 1): (TS17, RNA in situ) PMID:8521822
- Wnt3a: (TS17, RNA in situ) PMID:15469980
- Bhlhe22: (TS17, RNA in situ) PMID:14643684
- Slit3: (TS15, RNA in situ) PMID:10349621; (TS17, RNA in situ) PMID:10349621; 2 more
- Trp53inp2: (TS17, RNA in situ) PMID:17238154
- Kitl: (TS19, RNA in situ) PMID:1714375
- Wnt4: (TS18, RNA in situ) PMID:15950605
- Nr6a1: (TS13, RNA in situ) PMID:9323461
- Hoxa5: (TS19, immunohistochemistry) PMID:23103965
- Tead1: (TS17, RNA in situ) PMID:8702974
- Mycn: (TS17, RNA in situ) PMID:8521822; (TS18, immunohistochemistry)
- Dixdc1: (TS15, RNA in situ) PMID:15857680; (TS15, RNA in situ) PMID:16378754
- Lrrtm2: (TS17, RNA in situ) PMID:16860615
- Dag1: (TS15, immunohistochemistry) PMID:17676646; (TS17, immunohistochemistry) PMID:17676646
- Sox4: (TS19, RNA in situ) PMID:10925158; (TS17, RNA in situ) PMID:10925158
- Mki67: (TS17, immunohistochemistry) PMID:10891500; (TS17, immunohistochemistry) PMID:22542185
- Lhx5: (TS19, immunohistochemistry) PMID:11502254; (TS19, immunohistochemistry) PMID:15469980; 3 more
- Rb1: (TS16, RNA in situ) PMID:7624053; (TS19, RNA in situ) PMID:7624053
- Lingo4: (TS17, RNA in situ) PMID:18297755; (TS17, RNA in situ) PMID:18848646; 1 more
- Pex19: (TS17, RNA in situ) PMID:11401431
- Alcam: (TS19, RNA in situ) PMID:23103965
- Hoxb3 (homeobox B3): (TS19, RNA in situ) PMID:1685115
- Rbfox3: (TS17, immunohistochemistry) PMID:22542185
- Naip1: (TS19, RNA in situ) PMID:11930148
- Mybl1: (TS17, RNA in situ) PMID:7813437
- Igsf8: (TS17, RNA in situ) PMID:12595239
- P2rx3: (TS17, immunohistochemistry) PMID:12351197
- Fscn1 (fascin actin-bundling protein 1): (TS15, RNA in situ) PMID:15465486; (TS17, RNA in situ) PMID:15465486
- Cdh22: (TS17, RNA in situ) PMID:10398531
- Wnt7a: (TS15, RNA in situ) PMID:8275860
- Lrfn1: (TS17, RNA in situ) PMID:18848646
- Ptprn2: (TS17, RNA in situ) PMID:8681804
- Dmrt3: (TS17, RNA in situ) PMID:14516663
- Rgmb: (TS15, RNA in situ) PMID:14678836; (TS17, RNA in situ) PMID:14678836
- Nr2c2: (TS18, RNA in situ) PMID:9694834
- Lhx9: (TS19, immunohistochemistry) PMID:35247020; (TS19, immunohistochemistry) PMID:11502254; 7 more
- Nkx1-2: (TS18, RNA in situ) PMID:7669696
- Ccnd1: (TS19, RNA in situ) PMID:7624053; (TS16, RNA in situ) PMID:7624053
- Adgra3 (adhesion G protein-coupled receptor A3): (TS17, RNA in situ) PMID:18848646
- Hoxb4: (TS19, RNA in situ) PMID:1685115
- Isl1: (TS16, immunohistochemistry) PMID:26951213; (TS16, immunohistochemistry) PMID:9389446; 34 more
- Lbx1: (TS17, immunohistochemistry) PMID:20503365
- Pax2: (TS19, immunohistochemistry) PMID:15469980; (TS19, RNA in situ) PMID:1283313; 5 more
- Gata3: (TS19, knock-in reporter) PMID:24698273
- Ascl1: (TS18, RNA in situ) PMID:15469980; (TS17, RNA in situ) PMID:14643684; 4 more
- Id3: (TS16, immunohistochemistry) PMID:15469980
- Acly (ATP citrate lyase): (TS17, RNA in situ) PMID:18798549
- Pou3f1: (TS19, immunohistochemistry) PMID:23103965
- Tfap2a: (TS17, immunohistochemistry) PMID:33892704; (TS19, immunohistochemistry) PMID:33892704
- Lrrtm4: (TS15, RNA in situ) PMID:16860615
- Lrrc4c: (TS17, RNA in situ) PMID:18848646
- Prkn: (TS18, immunohistochemistry) PMID:11675120; (TS16, immunohistochemistry) PMID:11675120
- E2f1: (TS19, RNA in situ) PMID:7624053; (TS16, RNA in situ) PMID:7624053
- Fgfr2: (TS17, RNA in situ) PMID:1667382; (TS15, RNA in situ) PMID:1667382
- Bcl2a1a: (TS19, RNA in situ) PMID:8952545
- Nfasc: (TS15, immunohistochemistry) PMID:23728480; (TS17, immunohistochemistry) PMID:23728480; 1 more
- Tmeff1: (TS15, RNA in situ) PMID:11025219
- Igsf9: (TS17, RNA in situ) PMID:11991715
- Prph: (TS17, RNA in situ) PMID:7720210
- Lrrtm1: (TS16, RNA in situ) PMID:16860615; (TS14, RNA in situ) PMID:16860615
- Daam1: (TS17, RNA in situ) PMID:15464228
- Hoxb6: (TS19, RNA in situ) PMID:1685115; (TS19, RNA in situ) PMID:8104549
- Nr2f1: (TS18, RNA in situ) PMID:8804707
- Foxp4: (TS17, immunohistochemistry) PMID:22542185; (TS19, immunohistochemistry) PMID:22542185
- Mxi1: (TS17, RNA in situ) PMID:8521822
- Snca: (TS17, immunohistochemistry) PMID:19885730
- Dact1: (TS17, RNA in situ) PMID:16881060
- Pax7: (TS19, RNA in situ) PMID:12175515; (TS18, immunohistochemistry) PMID:9409667; 5 more
- Smad9: (TS19, immunohistochemistry) PMID:22609550; (TS17, immunohistochemistry) PMID:22609550
- Olig3: (TS19, immunohistochemistry) PMID:11960707
- Nkx2-2: (TS15, RNA in situ) PMID:19777589; (TS15, immunohistochemistry) PMID:32129762; 15 more
- Ntf3: (TS17, knock-in reporter) PMID:8982156; (TS19, knock-in reporter) PMID:8982156
- Olig2: (TS15, RNA in situ) PMID:19777589; (TS17, immunohistochemistry) PMID:20516201; 16 more
- Mcc: (TS17, knock-in reporter) PMID:22016184
- Cyp17a1: (TS18, immunohistochemistry) PMID:10847589
- Vangl2: (TS17, immunohistochemistry) PMID:16962386
- Robo2: (TS19, RNA in situ) PMID:14678835
- Ebf1: (TS15, RNA in situ) PMID:9389446; (TS16, RNA in situ) PMID:9389446
- Tubb3: (TS17, immunohistochemistry) PMID:9449674; (TS17, immunohistochemistry) PMID:24839873; 5 more
- Dcx: (TS19, immunohistochemistry) PMID:10399932; (TS19, RNA in situ) PMID:10399932
- Lhx2: (TS19, immunohistochemistry) PMID:11502254; (TS17, immunohistochemistry) PMID:9449674; 3 more
- Daam2: (TS17, RNA in situ) PMID:15464228
- Uncx: (TS16, RNA in situ) PMID:9286595
- Foxb1: (TS14, RNA in situ) PMID:8861101
- Ebf2: (TS16, RNA in situ) PMID:9389446; (TS15, RNA in situ) PMID:9389446
- Id1 (inhibitor of DNA binding 1, HLH protein): (TS16, immunohistochemistry) PMID:15469980
- Lmcd1: (TS17, RNA in situ) PMID:14516664
- Sptan1: (TS17, immunohistochemistry) PMID:23728480
- Pitx2 (paired-like homeodomain transcription factor 2): (TS19, RNA in situ) PMID:9026314
- Pax3: (TS13, RNA in situ) PMID:7911756; (TS17, RNA in situ) PMID:8050356
- Mxd4 (Max dimerization protein 4): (TS17, RNA in situ) PMID:8521822
- Lrrc4b: (TS17, RNA in situ) PMID:18848646
- Lrrc4: (TS17, RNA in situ) PMID:18848646
- Hoxc8: (TS19, immunohistochemistry) PMID:1971213; (TS17, RNA in situ) PMID:15674821; 3 more
- Hoxb5: (TS19, RNA in situ) PMID:1685115
- Itga7: (TS15, RNA in situ) PMID:9019241
- Cdkn1b: (TS17, immunohistochemistry) PMID:10891500
- Myt1: (TS15, RNA in situ) PMID:24214099; (TS17, immunohistochemistry) PMID:24214099
- Adcyap1 (adenylate cyclase activating polypeptide 1): (TS19, RNA in situ) PMID:9729410
- Dll3 (delta like canonical Notch ligand 3): (TS19, RNA in situ) PMID:9272948; (TS17, RNA in situ) PMID:9272948; 2 more

Further genes annotated to more specific terms (107):
- Adam19 (ADAM metallopeptidase domain 19)
- Adam8 (a disintegrin and metallopeptidase domain 8)
- Ankfy1 (ankyrin repeat and FYVE domain containing 1)
- Arl13b (ADP-ribosylation factor-like 13B)
- B3gnt5 (UDP-GlcNAc:betaGal beta-1,3-N-acetylglucosaminyltransferase 5)
- Cdh11 (cadherin 11)
- Cdh2 (cadherin 2)
- Ctnna2 (catenin alpha 2)
- Ctsd (cathepsin D)
- Dach1 (dachshund family transcription factor 1)
- Dtna (dystrobrevin alpha)
- Dync1i2 (dynein cytoplasmic 1 intermediate chain 2)
- Efna5 (ephrin A5)
- Elavl3 (ELAV like RNA binding protein 3)
- Elavl4 (ELAV like RNA binding protein 4)
- Epha4 (Eph receptor A4)
- Fyn (Fyn proto-oncogene, Src family tyrosine kinase)
- Fzd3 (frizzled class receptor 3)
- Fzd7 (frizzled class receptor 7)
- Fzd9 (frizzled class receptor 9)
- Gad1 (glutamate decarboxylase 1)
- Gad2 (glutamic acid decarboxylase 2)
- Gdf11 (growth differentiation factor 11)
- Gprin1 (G protein-regulated inducer of neurite outgrowth 1)
- Grk2 (G protein-coupled receptor kinase 2)
- Hdac1 (histone deacetylase 1)
- Hdac2 (histone deacetylase 2)
- Hdgfl3 (HDGF like 3)
- Hopx (HOP homeobox)
- Hoxa11 (homeobox A11)
- Hs6st2 (heparan sulfate 6-O-sulfotransferase 2)
- Kif21a (kinesin family member 21A)
- L1cam (L1 cell adhesion molecule)
- Lmo4 (LIM domain only 4)
- Lrrtm3 (leucine rich repeat transmembrane neuronal 3)
- Maged1 (MAGE family member D1)
- Magi2 (membrane associated guanylate kinase, WW and PDZ domain containing 2)
- Maml1 (mastermind like transcriptional coactivator 1)
- Map3k12 (mitogen-activated protein kinase kinase kinase 12)
- Mapk8ip3 (mitogen-activated protein kinase 8 interacting protein 3)
- Mbp (myelin basic protein)
- Meis2 (Meis homeobox 2)
- Mmp17 (matrix metallopeptidase 17)
- Mtss1 (MTSS I-BAR domain containing 1)
- Ncam2 (neural cell adhesion molecule 2)
- Nedd1 (neural precursor cell expressed, developmentally down-regulated gene 1)
- Nedd4 (neural precursor cell expressed, developmentally down-regulated 4)
- Neo1 (neogenin)
- Nexmif (neurite extension and migration factor)
- Nf1 (neurofibromin 1)
- Nfia (nuclear factor I/A)
- Ngfr (nerve growth factor receptor (TNFR superfamily, member 16))
- Nkx6-2 (NK6 homeobox 2)
- Nrcam (neuronal cell adhesion molecule)
- Nrg1 (neuregulin 1)
- Nrp2 (neuropilin 2)
- Ntrk2 (neurotrophic tyrosine kinase, receptor, type 2)
- Ntrk3 (neurotrophic tyrosine kinase, receptor, type 3)
- Panx1 (pannexin 1)
- Pclaf (PCNA clamp associated factor)
- Pld1 (phospholipase D1)
- Pld2 (phospholipase D2)
- Plpp3 (phospholipid phosphatase 3)
- Plxdc2 (plexin domain containing 2)
- Plxnb1 (plexin B1)
- Pomt1 (protein-O-mannosyltransferase 1)
- Ppm1l (protein phosphatase 1 (formerly 2C)-like)
- Prdm12 (PR domain containing 12)
- Prdm8 (PR domain containing 8)
- Prex1 (phosphatidylinositol-3,4,5-trisphosphate-dependent Rac exchange factor 1)
- Ran (RAN, member RAS oncogene family)
- Rcor2 (REST corepressor 2)
- Rest (RE1-silencing transcription factor)
- Rock2 (Rho-associated coiled-coil containing protein kinase 2)
- Sema3a (sema domain, immunoglobulin domain (Ig), short basic domain, secreted, (semaphorin) 3A)
- Sema3b (sema domain, immunoglobulin domain (Ig), short basic domain, secreted, (semaphorin) 3B)
- Sema3c (sema domain, immunoglobulin domain (Ig), short basic domain, secreted, (semaphorin) 3C)
- Sema4b (sema domain, immunoglobulin domain (Ig), transmembrane domain (TM) and short cytoplasmic domain, (semaphorin) 4B)
- Sema5a (sema domain, seven thrombospondin repeats (type 1 and type 1-like), transmembrane domain (TM) and short cytoplasmic domain, (semaphorin) 5A)
- Sema5b (sema domain, seven thrombospondin repeats (type 1 and type 1-like), transmembrane domain (TM) and short cytoplasmic domain, (semaphorin) 5B)
- Sema6a (sema domain, transmembrane domain (TM), and cytoplasmic domain, (semaphorin) 6A)
- Sin3a (SIN3 transcription regulator family member A)
- Slc17a5 (solute carrier family 17 (anion/sugar transporter), member 5)
- Slc1a3 (solute carrier family 1 (glial high affinity glutamate transporter), member 3)
- Slc32a1 (solute carrier family 32 (GABA vesicular transporter), member 1)
- Slc6a5 (solute carrier family 6 (neurotransmitter transporter, glycine), member 5)
- Slc6a9 (solute carrier family 6 (neurotransmitter transporter, glycine), member 9)
- Slitrk1 (SLIT and NTRK-like family, member 1)
- Slitrk2 (SLIT and NTRK-like family, member 2)
- Smad2 (SMAD family member 2)
- Sox10 (SRY (sex determining region Y)-box 10)
- Sox13 (SRY (sex determining region Y)-box 13)
- Sox8 (SRY (sex determining region Y)-box 8)
- Spire1 (spire type actin nucleation factor 1)
- Spire2 (spire type actin nucleation factor 2)
- Spred2 (sprouty-related EVH1 domain containing 2)
- Stam2 (signal transducing adaptor molecule (SH3 domain and ITAM motif) 2)
- Sufu (SUFU negative regulator of hedgehog signaling)
- Tacc1 (transforming, acidic coiled-coil containing protein 1)
- Ttc3 (tetratricopeptide repeat domain 3)
- Tubg1 (tubulin, gamma 1)
- Tubg2 (tubulin, gamma 2)
- Vav2 (vav guanine nucleotide exchange factor 2)
- Vav3 (vav guanine nucleotide exchange factor 3)
- Wt1 (WT1 transcription factor)
- Yap1 (yes-associated protein 1)
- Zfp704 (zinc finger protein 704)
